# Stem cell, Muscle

Organism: Homo sapiens
Source: CellMarker 2.0
Tissue: Muscle
Condition: normal

Marker genes (32):
- ACTA1 (actin alpha 1, skeletal muscle): reported as ASMA; experiment (PMID 19622991)
- Calponin: experiment (PMID 19622991)
- CASP3 (caspase 3): reported as SCA-1; experiment (PMID 12379804, 14577915, 14982831, 17036986, 17303817)
- CD34 (CD34 molecule): experiment (PMID 14577915, 14982831, 15270704, 19362337, 19912190, 21997891)
- CD82 (CD82 molecule): experiment (PMID 32234209)
- CD9 (CD9 molecule): experiment (PMID 29141956)
- CHRNA1 (cholinergic receptor nicotinic alpha 1 subunit): experiment (PMID 32234209)
- CSPG4 (chondroitin sulfate proteoglycan 4): reported as NG2; experiment (PMID 29141956)
- CXCR4 (C-X-C motif chemokine receptor 4): experiment (PMID 28985758)
- DAG1 (dystroglycan 1): experiment (PMID 32234209)
- EGR1 (early growth response 1): experiment (PMID 32234209)
- HES1 (hes family bHLH transcription factor 1): experiment (PMID 32234209)
- HEY1 (hes related family bHLH transcription factor with YRPW motif 1): experiment (PMID 32234209)
- KDR (kinase insert domain receptor): reported as FLK1; experiment (PMID 15270704)
- KIT (KIT proto-oncogene, receptor tyrosine kinase): reported as CD117; experiment (PMID 19362337)
- KLF4 (KLF transcription factor 4): experiment (PMID 32234209)
- MEF2C (myocyte enhancer factor 2C): experiment (PMID 32234209)
- MYG1 (MYG1 exonuclease): reported as MYG; experiment (PMID 32234209)
- NANOG (Nanog homeobox): experiment (PMID 28985758)
- NCAM1 (neural cell adhesion molecule 1): reported as CD56; experiment (PMID 23244588)
- NDRG2 (NDRG family member 2): experiment (PMID 32234209)
- Nestin: experiment (PMID 29141956, 29572802)
- PAX7 (paired box 7): experiment (PMID 27696329)
- PROM1 (prominin 1): reported as CD133; experiment (PMID 28985758)
- Smoothelin: experiment (PMID 19622991)
- SOX8 (SRY-box transcription factor 8): experiment (PMID 32234209)
- SPRY1 (sprouty RTK signaling antagonist 1): experiment (PMID 32234209)
- SSEA1: experiment (PMID 18597617)
- STRO-1: experiment (PMID 17432951)
- THY1 (Thy-1 cell surface antigen): reported as CD90; experiment (PMID 15270704)
- VCAM1 (vascular cell adhesion molecule 1): reported as CD106; experiment (PMID 15270704)
- Vimentin: experiment (PMID 29141956)

Cell Ontology: CL:0000034
Papers: Myogenic specification of side population cells in skeletal muscle. The Journal of cell biology 2002 (PMID 12379804) | Dystrophin delivery in dystrophin-deficient DMDmdx skeletal muscle by isogenic muscle-derived stem cell transplantation. Human gene therapy 2003 (PMID 14577915) | Adult bone marrow-derived stem cells in muscle connective tissue and satellite cell niches. The American journal of pathology 2004 (PMID 14982831) | Human adult craniofacial muscle-derived cells: neural-cell adhesion-molecule (NCAM; CD56)-expressing cells appear to contain multipotential stem cells. Biotechnology and applied biochemistry 2004 (PMID 15270704) | [Proliferative effect of basic fibroblast growth factor and epidermal growth factor on muscle derived stem cells]. Zhongguo xiu fu chong jian wai ke za zhi = Zhongguo xiufu chongjian waike zazhi = 2006 (PMID 17036986) | Evaluation of Sca-1 and c-Kit as selective markers for muscle remodelling by nonhemopoietic bone marrow cells. Stem cells (Dayton, Ohio) 2007 (PMID 17303817) | Isolation and characterization of postnatal stem cells from human dental tissues. Tissue engineering 2007 (PMID 17432951) | Defining stem and progenitor cells within adipose tissue. Stem cells and development 2008 (PMID 18597617)
